# CCR3 chemokine receptor binding

Organism: Rattus norvegicus
Source: Gene Ontology annotations
Aspect: molecular function
Evidence codes: IEA electronic annotation; ISO sequence orthology

Binding to a CCR3 chemokine receptor.

Genes annotated directly (4):
- Ccl11 (C-C motif chemokine ligand 11): enables, IEA; ISO
- Ccl24 (C-C motif chemokine ligand 24): enables, ISO
- Ccl27 (C-C motif chemokine ligand 27): enables, ISO
- Nars1 (asparaginyl-tRNA synthetase 1): enables, IEA; ISO

Identifier: GO:0031728
Synonyms: eosinophil eotaxin receptor binding
Parent terms: is a CCR chemokine receptor binding
